Organism: Sus scrofa
Source: Gene Ontology annotations
Aspect: molecular function
Evidence codes: IBA biological aspect of ancestor

Genes annotated directly (1):
- IL1RN: enables, IBA

GO term: interleukin-1 receptor antagonist activity
Blocks the binding of interleukin-1 to the interleukin-1 receptor complex.
Identifier: GO:0005152
Synonyms: IL-1ra
Parent terms: is a cytokine receptor binding; is a interleukin-1 binding; is a receptor antagonist activity
